Organism: Rattus norvegicus
Source: Rat Genome Database disease ontology annotations
Evidence codes: ISO sequence orthology; ISS sequence or structural similarity

Genes annotated directly (1):
- Ddc (dopa decarboxylase): ISO from CTD; ISO from OMIM; ISO from ClinVar PMID:15079002; 1 more

Disease: aromatic L-amino acid decarboxylase deficiency
An inherited metabolic disorder that is characterized by reduced production of serotonin and dopamine resulting in hypotonia, hypokinesia, ptosis oculogyric crises, and signs of autonomic dysfunction, and has material basis in autosomal recessive inheritance of homozygous or compound heterozygous mutation in the dopa decarboxylase gene (DDC) on chromosome 7p12.
Identifier: DOID:0090123
Synonyms: AADCD; AADC deficiency; aromatic amino acid decarboxylase deficiency; DDC deficiency; deficiency of aromatic-L-amino-acid decarboxylase; DOPA decarboxylase deficiency
Parent terms: is a amino acid metabolic disorder
